Organism: Saccharomyces cerevisiae S288C
Source: Gene Ontology annotations
Aspect: molecular function
Evidence codes: IBA biological aspect of ancestor; IDA direct assay; IEA electronic annotation; IMP mutant phenotype

Genes annotated directly (2):
- RPI1 (Rpi1p): enables, IMP PMID:1649384
- YRB30 (Yrb30p): enables, IDA PMID:12578832; IDA (has input GSP1) PMID:12578832; IBA

Genes annotated directly: enables, IEA (7):
- IML1 (GTPase-activating protein IML1)
- LRG1 (GTPase-activating protein LRG1)
- PXL1 (Pxl1p)
- RGD2 (GTPase-activating protein RGD2)
- SEC12 (Sar family guanine nucleotide exchange factor SEC12)
- SED4 (GTPase-activating protein SED4)
- SST2 (GTPase-activating protein SST2)

Further genes annotated to more specific terms (97):
- AGE1 (GTPase-activating protein AGE1)
- AGE2 (GTPase-activating protein AGE2)
- ASC1 (40S ribosomal protein RACK1 ASC1)
- BAG7 (GTPase-activating protein BAG7)
- BEM2 (GTPase-activating protein BEM2)
- BEM3 (GTPase-activating protein BEM3)
- BEM4 (Bem4p)
- BET3 (TRAPP complex core subunit BET3)
- BET5 (TRAPP subunit BET5)
- BFA1 (Bfa1p)
- BUB2 (Bub2p)
- BUD2 (GTPase-activating protein BUD2)
- BUD3 (Bud3p)
- BUD5 (Ras family guanine nucleotide exchange factor BUD5)
- CAM1 (translation elongation factor EF1B gamma)
- CCZ1 (Ccz1p)
- CDC24 (Rho family guanine nucleotide exchange factor CDC24)
- CDC25 (Ras family guanine nucleotide exchange factor CDC25)
- CIN1 (Cin1p)
- CIN2 (GTPase-activating protein CIN2)
- DCK1 (guanine nucleotide exchange factor DCK1)
- DSS4 (guanine nucleotide exchange factor DSS4)
- ECM25 (Ecm25p)
- EFB1 (translation elongation factor 1 subunit beta)
- ERI1 (Eri1p)
- FUS2 (Fus2p)
- GCD1 (translation initiation factor eIF2B subunit gamma)
- GCD2 (translation initiation factor eIF2B subunit delta)
- GCD6 (translation initiation factor eIF2B catalytic subunit epsilon)
- GCD7 (translation initiation factor eIF2B subunit beta)
- GCN3 (translation initiation factor eIF2B subunit alpha)
- GCS1 (GTPase-activating protein GCS1)
- GDI1 (Gdi1p)
- GEA1 (Arf family guanine nucleotide exchange factor GEA1)
- GEA2 (Arf family guanine nucleotide exchange factor GEA2)
- GET3 (guanine nucleotide exchange factor GET3)
- GLO3 (ADP-ribosylation factor GTPase-activating protein)
- GTS1 (Gts1p)
- GYL1 (Gyl1p)
- GYP1 (GTPase-activating protein GYP1)
- GYP5 (GTPase-activating protein GYP5)
- GYP6 (GTPase-activating protein GYP6)
- GYP7 (GTPase-activating protein GYP7)
- GYP8 (GTPase-activating protein GYP8)
- IQG1 (Iqg1p)
- IRA1 (GTPase-activating protein IRA1)
- IRA2
- KAP95 (karyopherin beta)
- LST4 (Lst4p)
- LST7 (Lst7p)
- LTE1
- MDR1 (GTPase-activating protein MDR1)
- MOG1 (Ran GTPase-binding protein MOG1)
- MON1 (guanine nucleotide exchange factor MON1)
- MON2 (Mon2p)
- MRS6 (GTPase-activating protein MRS6)
- MSB3 (Rab GTPase-activating protein MSB3)
- MSB4 (Rab GTPase-activating protein MSB4)
- MUK1 (guanine nucleotide exchange factor MUK1)
- NEL1 (GTPase-activating protein NEL1)
- NPR2 (nitrogen permease regulating protein NPR2)
- RDI1 (Rdi1p)
- RGA1 (GTPase-activating protein RGA1)
- RGA2 (GTPase-activating protein RGA2)
- RGD1 (GTPase-activating protein RGD1)
- RGD3 (Rgd3p)
- RGP1 (Rgp1p)
- RGS2 (GTPase-activating protein RGS2)
- RIC1 (Ric1p)
- RNA1 (GTPase-activating protein RNA1)
- ROM1 (Rho family guanine nucleotide exchange factor ROM1)
- ROM2 (Rho family guanine nucleotide exchange factor ROM2)
- ROY1 (Roy1p)
- SAC7 (GTPase-activating protein SAC7)
- SBH1 (Arf family guanine nucleotide exchange factor SBH1)
- SBH2 (Arf family guanine nucleotide exchange factor SBH2)
- SDO1 (guanine nucleotide exchange factor SDO1)
- SEC2 (guanine nucleotide exchange factor SEC2)
- SEC23 (GTPase-activating protein SEC23)
- SEC7 (Arf family guanine nucleotide exchange factor SEC7)
- SNF1 (AMP-activated serine/threonine-protein kinase catalytic subunit SNF1)
- SPS18 (Sps18p)
- SRM1 (Ran guanyl-nucleotide exchange factor)
- SRO7 (Rab GTPase-binding protein SRO7)
- SRO77 (putative Rab GTPase-binding protein SRO77)
- SYT1 (Arf family guanine nucleotide exchange factor SYT1)
- TEF4 (translation elongation factor EF1B gamma)
- TIF5 (translation initiation factor eIF5)
- TRS120 (TRAPPII-specific subunit TRS120)
- TRS130 (transport protein particle complex II subunit TRS130)
- TRS23 (TRAPP subunit TRS23)
- TRS31 (TRAPP subunit TRS31)
- TRS65 (Trs65p)
- TUS1 (Rho family guanine nucleotide exchange factor TUS1)
- VAM6 (Vam6p)
- VPS9 (guanine nucleotide exchange factor VPS9)
- YEL1 (Arf family guanine nucleotide exchange factor YEL1)

GO term: GTPase regulator activity
Binds to and modulates the activity of a GTPase.
Identifier: GO:0030695
Parent terms: is a nucleoside-triphosphatase regulator activity
Child terms with annotated genes: guanyl-nucleotide exchange factor activity (52); GDP-dissociation inhibitor activity (7); GTPase inhibitor activity (2); GTPase activator activity (47)
